Phenotype: growth auxotrophic for lysine and cysteine
Species: Schizosaccharomyces pombe
Database: PomBase single-locus phenotype annotations
Description: Auxotrophy in which a cell is unable to synthesize lysine or cysteine, and therefore requires lysine and cysteine in the medium for vegetative cell growth.
Identifier: FYPO:0001755
Synonyms: growth auxotrophic for lysine and cysteine during vegetative growth; lysine and cysteine auxotrophy
Parent terms: is a growth auxotrophic for cysteine; is a growth auxotrophic for lysine

Genes whose perturbation gives this phenotype (1):
- sod1 (superoxide dismutase Sod1): sod1delta (deletion, cell growth assay) PMID:16299000; sod1delta (deletion, cell growth assay) PMID:12073089
